Organism: Homo sapiens
Source: Enrichr library Rummagene signatures
Set type: gene sets mined from supplementary tables of open-access papers
Resource: https://rummagene.com/

Labelled up (53):
- ALPK2 (alpha kinase 2)
- ANKDD1B (ankyrin repeat and death domain containing 1B)
- ASB14 (ankyrin repeat and SOCS box containing 14)
- BAIAP2L2 (BAR/IMD domain containing adaptor protein 2 like 2)
- BCAS1 (brain enriched myelin associated protein 1)
- BPIFB3 (BPI fold containing family B member 3)
- CCDC198 (coiled-coil domain containing 198)
- CEMIP (cell migration inducing hyaluronidase 1)
- CHRDL1 (chordin like 1)
- CHRDL2 (chordin like 2)
- COMP (cartilage oligomeric matrix protein)
- CSMD3 (CUB and Sushi multiple domains 3)
- CWH43 (cell wall biogenesis 43 C-terminal homolog)
- DNAH9 (dynein axonemal heavy chain 9)
- DRC11 (dynein regulatory complex subunit 11)
- EOMES (eomesodermin)
- EPN3 (epsin 3)
- FGF1 (fibroblast growth factor 1)
- FHAD1 (forkhead associated phosphopeptide binding domain 1)
- GABRR3 (gamma-aminobutyric acid type A receptor subunit rho3)
- GLIS1 (GLIS family zinc finger 1)
- GTF2A1L (general transcription factor IIA subunit 1 like)
- HEG1 (heart development protein with EGF like domains 1)
- IGSF1 (immunoglobulin superfamily member 1)
- IL16 (interleukin 16)
- ITIH2 (inter-alpha-trypsin inhibitor heavy chain 2)
- KCNA5 (potassium voltage-gated channel subfamily A member 5)
- KCNIP2 (potassium voltage-gated channel interacting protein 2)
- KCNS1 (potassium voltage-gated channel modifier subfamily S member 1)
- LMTK1 (lemur tail kinase 1)
- LRTM1 (leucine rich repeat transmembrane protein 1)
- MECOM (MDS1 and EVI1 complex locus)
- MEP1B (meprin A subunit beta)
- MKX (mohawk homeobox)
- MOB3C (MOB kinase activator 3C)
- OBSCN (obscurin, cytoskeletal calmodulin and titin-interacting RhoGEF)
- OR11A1 (olfactory receptor family 11 subfamily A member 1)
- PHC3 (polyhomeotic homolog 3)
- PKDREJ (polycystin family receptor for egg jelly)
- PKP1 (plakophilin 1)
- PNPLA2 (patatin like domain 2, triacylglycerol lipase)
- POPDC2 (popeye domain cAMP effector 2)
- PYROXD2 (pyridine nucleotide-disulphide oxidoreductase domain 2)
- RRAD (RRAD, Ras related glycolysis inhibitor and calcium channel regulator)
- SKAP1 (src kinase associated phosphoprotein 1)
- SPIRE2 (spire type actin nucleation factor 2)
- SRMS (src-related kinase lacking C-terminal regulatory tyrosine and N-terminal myristylation sites)
- TIE1 (tyrosine kinase with immunoglobulin like and EGF like domains 1)
- TMEM8B (transmembrane protein 8B)
- TNFRSF1B (TNF receptor superfamily member 1B)
- TNR (tenascin R)
- TSPAN1 (tetraspanin 1)
- ZNF536 (zinc finger protein 536)

Set: PMC5728719-elife-28415-fig2-data1.xlsx-13 Leader V 13 Trailer DE up-Name
Study: PMC5728719
